# tRNA (uracil(54)-C5)-methyltransferase activity, S-adenosyl methionine-dependent

Organism: Xenopus laevis
Source: Gene Ontology annotations
Aspect: molecular function
Evidence codes: IEA electronic annotation

Catalysis of the reaction: S-adenosyl-L-methionine + uridine54 in tRNA = 5-methyluridine54 in tRNA + H+ + S-adenosyl-L-homocysteine.

Genes annotated directly (2):
- trmt2a.S (tRNA methyltransferase 2 homolog A S homeolog): enables, IEA
- trmt2a.L (tRNA methyltransferase 2 homolog A L homeolog): enables, IEA

Identifier: GO:0030697
Synonyms: S-adenosyl methionine-dependent tRNA (m5U54) methyltransferase activity; S-adenosylmethionine-dependent tRNA (m5U54) methyltransferase activity; tRNA (uracil(54)-C(5))-methyltransferase activity, S-adenosyl methionine-dependent
Parent terms: is a S-adenosylmethionine-dependent methyltransferase activity; is a tRNA (uridine) methyltransferase activity
